Gene set: GOBP_BILE_ACID_METABOLIC_PROCESS
Species: Homo sapiens
Database: MSigDB 2026.2.Hs, GO biological process
Description: bile acid metabolic process
Exact source: GO:0008206

Members (45):
FGF19 SLC27A5 NR1D1 SIRT1 SCP2 NR1H4 OSBPL9 AKR1C1 UGT2A2 OSBPL7 GBA2 CYP7A1 CYP39A1 UGT2A3 CYP8B1 HSD17B10 PROX1 STAR CYP7B1 AKR1C4 OSBPL2 CYP46A1 HSD3B7 OSBPL6 ACOX2
NPC1 AKR1D1 AMACR NR5A2 SULT2A1 UGT2A1 MIR33A OSBPL1A CYP27A1 FGFR4 BAAT OSBP ACOT8 ABCD3 SLC27A2 CES1 STARD4 ABCB11 ACAA1 OSBPL3
